ZNF300
Homo sapiens, miEAA, NPInter mature

microRNAs (12):
hsa-miR-466 hsa-miR-520a-3p hsa-miR-198 hsa-miR-135a-3p hsa-miR-938 hsa-miR-561-3p hsa-miR-525-3p hsa-miR-641 hsa-miR-545-3p hsa-miR-302c-3p hsa-miR-155-3p hsa-miR-759
